Organism: Homo sapiens
Source: miEAA, miRPathDB GO Cellular component mature

microRNAs (1):
- hsa-miR-605-3p

microRNA set: invadopodium membrane
